Organism: Schizosaccharomyces pombe
Source: Gene Ontology annotations
Aspect: biological process
Evidence codes: IBA biological aspect of ancestor; IC inferred by curator; IMP mutant phenotype; ISO sequence orthology

Genes annotated directly (5):
- nrk1 (nicotinamide riboside kinase): involved in, ISO
- pnc1 (nicotinamidase Pnc1): involved in, IC
- qns1 (glutamine-dependent NAD(+) synthetase): involved in, IMP PMID:39378339
- urh1 (uridine ribohydrolase): involved in, ISO
- urh2 (uridine ribohydrolase): involved in, ISO

Genes annotated directly: involved in, IBA (4):
npt1 SPOM_SPAC1805.16C SPOM_SPAC694.03 SPOM_SPAC806.06C

GO term: NAD+ biosynthetic process via the salvage pathway
The chemical reactions and pathways resulting in the formation of nicotinamide-adenine dinucleotide (NAD+) from vitamin B3 derivatives (including nicotinic acid (NA) and nicotinamide (NAM)), beta-nicotinamide D-ribonucleotide (NMN), nicotinamide riboside (NR) or nicotinate riboside (NAR), without de novo synthesis.
Identifier: GO:0034355
Synonyms: NAD biosynthetic process via the salvage pathway; NAD salvage; NAD salvage pathway
Parent terms: is a NAD+ biosynthetic process; is a pyridine nucleotide salvage; is a purine nucleotide salvage
